Organism: Homo sapiens
Source: GenCC gene-disease validity submissions

Genes (1):
- SLC19A3 (solute carrier family 19 member 3): supportive (autosomal recessive, Orphanet) PMID:21176162

Disease: infantile spams-psychomotor retardation-progressive brain atrophy-basal ganglia disease syndrome
Identifier: MONDO:0016981
